Gene list: endopeptidase activity (GO:0004175)
Species: Caenorhabditis elegans
Database: WormEnrichr library GO Molecular Function GeneRIF
Set type: genes linked to the term through PubMed papers that mention both

Genes (9):
cpr-4, daf-16, daf-2, elt-2, imp-2, puf-8, sep-1, skn-1, wdr-23
